Organism: Homo sapiens
Source: Alliance of Genome Resources disease annotations
Evidence codes: IAGP association of genotype and phenotype

Associated genes (3):
- ELP4 (elongator acetyltransferase complex subunit 4): implicated, IAGP
- PAX6 (paired box 6): implicated, IAGP PMID:20664694; IAGP PMID:22171157; IAGP PMID:23734086; 6 more
- TRIM44 (TRIM family member 44): implicated, IAGP

Further genes annotated to more specific terms (1):
ITPR1

Disease: aniridia
An iris disease that is characterized by a complete or partial absence of the colored part of the eye.
Identifier: DOID:12271
Synonyms: absent iris; AN; aplasia of iris; congenital aniridia; irideremia; isolated aniridia
Parent terms: is a iris disease; is a Hereditary Eye Diseases; is a Eye Abnormalities
Child terms with annotated genes: aniridia 1 (1); Gillespie syndrome (1); WAGR syndrome (1)
